Organism: Homo sapiens
Source: Enrichr library Tabula Sapiens
Set type: marker genes of a cell type
Resource: https://tabula-sapiens-portal.ds.czbiohub.org/

Genes (100):
- RPS9 (ribosomal protein S9)
- RPS15 (ribosomal protein S15)
- MT-CO2 (mitochondrially encoded cytochrome c oxidase II)
- RPL21 (ribosomal protein L21)
- TMSB4X (thymosin beta 4 X-linked)
- RPS19 (ribosomal protein S19)
- MDK (midkine)
- RPS27A (ribosomal protein S27a)
- MT2A (metallothionein 2A)
- C11orf96 (chromosome 11 open reading frame 96)
- ACTG1 (actin gamma 1)
- RPS13 (ribosomal protein S13)
- RPLP2 (ribosomal protein lateral stalk subunit P2)
- MT-ATP6 (mitochondrially encoded ATP synthase 6)
- RPL11 (ribosomal protein L11)
- RPS16 (ribosomal protein S16)
- PTMA (prothymosin alpha)
- RPL37 (ribosomal protein L37)
- COL1A1 (collagen type I alpha 1 chain)
- MT-CYB (mitochondrially encoded cytochrome b)
- RPL18 (ribosomal protein L18)
- FTH1 (ferritin heavy chain 1)
- FOS (Fos proto-oncogene, AP-1 transcription factor subunit)
- RPS6 (ribosomal protein S6)
- HSP90AA1 (heat shock protein 90 alpha family class A member 1)
- LGALS1 (galectin 1)
- IFITM3 (interferon induced transmembrane protein 3)
- COL1A2 (collagen type I alpha 2 chain)
- RPL10A (ribosomal protein L10a)
- RPLP1 (ribosomal protein lateral stalk subunit P1)
- H3-3B (H3.3 histone B)
- RPL32 (ribosomal protein L32)
- RPLP0 (ribosomal protein lateral stalk subunit P0)
- HSP90AB1 (heat shock protein 90 alpha family class B member 1)
- RPS24 (ribosomal protein S24)
- RPS5 (ribosomal protein S5)
- HSPB1 (heat shock protein family B (small) member 1)
- RPL30 (ribosomal protein L30)
- GAPDH (glyceraldehyde-3-phosphate dehydrogenase)
- SERF2 (small EDRK-rich factor 2)
- RPL9 (ribosomal protein L9)
- TMSB10 (thymosin beta 10)
- CD63 (CD63 molecule)
- MYL6 (myosin light chain 6)
- EIF1 (eukaryotic translation initiation factor 1)
- MT-CO1 (mitochondrially encoded cytochrome c oxidase I)
- COL3A1 (collagen type III alpha 1 chain)
- RPS3A (ribosomal protein S3A)
- RPL28 (ribosomal protein L28)
- FTL (ferritin light chain)
- RPS15A (ribosomal protein S15a)
- TUBA1A (tubulin alpha 1a)
- RPL35A (ribosomal protein L35a)
- RPL6 (ribosomal protein L6)
- MMP11 (matrix metallopeptidase 11)
- RPL5 (ribosomal protein L5)
- MT-ND4 (mitochondrially encoded NADH dehydrogenase 4)
- RPL26 (ribosomal protein L26)
- SFRP4 (secreted frizzled related protein 4)
- RPL41 (ribosomal protein L41)
- RPL37A (ribosomal protein L37a)
- RPS7 (ribosomal protein S7)
- JUND (JunD proto-oncogene, AP-1 transcription factor subunit)
- HSPA1A (heat shock protein family A (Hsp70) member 1A)
- RPS4X (ribosomal protein S4 X-linked)
- RPL3 (ribosomal protein L3)
- LUM (lumican)
- IER3 (immediate early response 3)
- JUN (Jun proto-oncogene, AP-1 transcription factor subunit)
- MT-CO3 (mitochondrially encoded cytochrome c oxidase III)
- EEF1A1 (eukaryotic translation elongation factor 1 alpha 1)
- RPL19 (ribosomal protein L19)
- B2M (beta-2-microglobulin)
- MT-ND3 (mitochondrially encoded NADH dehydrogenase 3)
- RPS28 (ribosomal protein S28)
- RPL8 (ribosomal protein L8)
- RPS23 (ribosomal protein S23)
- RPS3 (ribosomal protein S3)
- RPS18 (ribosomal protein S18)
- RPL7A (ribosomal protein L7a)
- RPL36 (ribosomal protein L36)
- RPL35 (ribosomal protein L35)
- VIM (vimentin)
- RPS8 (ribosomal protein S8)
- RPS11 (ribosomal protein S11)
- FOSB (FosB proto-oncogene, AP-1 transcription factor subunit)
- RPS2 (ribosomal protein S2)
- RPL34 (ribosomal protein L34)
- DCN (decorin)
- RPS14 (ribosomal protein S14)
- RPL14 (ribosomal protein L14)
- RPL13A (ribosomal protein L13a)
- RPL18A (ribosomal protein L18a)
- RPL29 (ribosomal protein L29)
- RPL15 (ribosomal protein L15)
- TPT1 (tumor protein, translationally-controlled 1)
- RPS27 (ribosomal protein S27)
- RPL39 (ribosomal protein L39)
- S100A6 (S100 calcium binding protein A6)
- RPL12 (ribosomal protein L12)

Gene set: Uterus-fibroblast
